Alopecia mental retardation syndrome 1
Homo sapiens, Enrichr library Rare Diseases AutoRIF Gene Lists

Set type: genes associated with a disease
Resource: https://amp.pharm.mssm.edu/geneshot/

Genes (20):
LMNA PLA2G6 COASY IGF1 LAMTOR2 DDB1 MSC OCRL MX1 GART DCX SEMA4A AHSG CHRM3 DCAF17 FMN2 TGIF1 NF1 PAFAH1B1 PRKN
